Organism: Homo sapiens
Source: Enrichr library GO Cellular Component 2026
Set type: genes annotated to a Gene Ontology cellular component
Resource: http://www.geneontology.org/

Genes (19):
- FLNA (filamin A)
- VCAM1 (vascular cell adhesion molecule 1)
- KIF9 (kinesin family member 9)
- ERC1 (ELKS/RAB6-interacting/CAST family member 1)
- DBNL (drebrin like)
- SPATA13 (spermatogenesis associated 13)
- SH3PXD2B (SH3 and PX domains 2B)
- FLII (FLII actin remodeling protein)
- FERMT3 (FERM domain containing kindlin 3)
- PHLDB2 (pleckstrin homology like domain family B member 2)
- LPXN (leupaxin)
- PLEC (plectin)
- FSCN1 (fascin actin-bundling protein 1)
- ARAP1 (ArfGAP with RhoGAP domain, ankyrin repeat and PH domain 1)
- SH3PXD2A (SH3 and PX domains 2A)
- AMOTL2 (angiomotin like 2)
- ADAM8 (ADAM metallopeptidase domain 8)
- ASAP1 (ArfGAP with SH3 domain, ankyrin repeat and PH domain 1)
- BIN2 (bridging integrator 2)

Gene list: Podosome (GO:0002102)
